T helper 2(Th2) cell, Lung
Mus musculus, CellMarker 2.0

Cell Ontology: CL:0000546
Papers: Soluble PD-L1 improved direct ARDS by reducing monocyte-derived macrophages. JCI insight 2019 (PMID 31829999)
Tissue: Lung
Condition: normal

Marker genes (3):
- Cd4 (CD4 antigen): experiment (PMID 31829999)
- Gata3 (GATA binding protein 3): experiment (PMID 31829999)
- Cd3e (CD3 antigen, epsilon polypeptide): reported as CD3; experiment (PMID 31829999)
